Organism: Mus musculus
Source: Enrichr
Each entry lists genes associated with a phenotype.

Gucy1b1, Smtn, Hmox2, Ffar3, Oprm1, Gfra2, Irag1, Drd2 (MP:0006001 abnormal intestinal transit time)
Vangl2, Efnb2, Lmx1a, Foxi1 (MP:0006014 dilated endolymphatic sac)
Eya1, Dlx5, Mecom, Eya4, Six1, Hoxa2, Isl1, Fbxo11 (MP:0006018 abnormal tympanic membrane morphology)
Kcnj10, Naglu, Cys1, Pou3f4 (MP:0006021 abnormal Reissner membrane morphology)
Kcnj10, Kcnq1, KCNE1B (MP:0006024 collapsed Reissner membrane)
Kcnj10, Pou3f4, Phex (MP:0006025 distended Reissner membrane)
Vangl2, Celsr1, Timp3 (MP:0006026 dilated terminal bronchiole tubes)
Tbx1, Ripply3, Pax9, Foxi3, Chrd (MP:0006031 abnormal pharyngeal pouch morphology)
THUMPD3-AS1, Vcp, mt-Nd6 (MP:0006038 increased mitochondrial fission)
Arsb, Hey2, Pcnt (MP:0006045 mitral valve regurgitation)
Cited2, Hey2, Gata4, Epha3 (MP:0006046 atrioventricular valve regurgitation)
Idua, Hey2, Plce1, Pcnt (MP:0006047 aortic valve regurgitation)
Gja1, Lox, Nfatc1 (MP:0006049 semilunar valve regurgitation)
Pdgfrb, Sox18, Itgb8, Braf, Ptprj (MP:0006056 increased vascular endothelial cell number)
Nos3, Bcl2, Ptpn12, Vegfa, Qki (MP:0006057 decreased vascular endothelial cell number)
Dnah5, Dnah11, Cited2, Nodal, Acvr2b (MP:0006061 right atrial isomerism)
Med1, Invs, Gdf1, Pax3 (MP:0006062 abnormal vena cava morphology)
Myd88, Mab21l2, E2f1, Fign, TP53BP2, Ticam1, Tlr4, Vsx2 (MP:0006071 abnormal retinal progenitor cell morphology)
Atoh7, Mef2d, Irx5, Crx, Bhlhe22, Dscam (MP:0006075 abnormal retinal cone bipolar cell morphology)
Cd320, Mtrr, Cbs, Slc46a1, Cth, Mthfr, Folr1 (MP:0006076 abnormal circulating homocysteine level)
Tlr2, Gpx1, Cav1, Tlr4 (MP:0006080 CNS ischemia)
Ctsa, Eln, Timp3, Slc2a10, Fbln5 (MP:0006083 abnormal blood vessel elastic tissue morphology)
Abca1, Txnip, Nphp3, Lcat (MP:0006084 abnormal circulating phospholipid level)
Acvrl1, Mgp, Bmp10, Gdf2, Dll4, Tmem100 (MP:0006093 arteriovenous malformation)
Fubp1, Kcnj6, Neurod4 (MP:0006098 absent cerebellar lobules)
Kl, Ackr3, Spp1 (MP:0006116 calcified aortic valve)
Lefty2, Lefty1, Wdr62, Smad6, Zfpm2, Mmp21 (MP:0006123 tricuspid valve atresia)
Wdpcp, Dock1, Tfap2a (MP:0006130 pulmonary valve atresia)
Mgp, Galnt3, Abcc6, Enpp1, Fam20a, Tnfrsf11b, Fbn1 (MP:0006133 calcified artery)
Abcc9, Eln, Rras, Gper1, Dll1 (MP:0006135 artery stenosis)
Serpinc1, Ccn3, Erg, Aplnr, Plg (MP:0006137 venoocclusion)
Gjd3, Dmpk, Asph, Scn5a, Cacna1g (MP:0006141 abnormal atrioventricular node conduction)
Chrnb2, Cfh, Foxg1, Otx2, Idh3a (MP:0006149 decreased visual acuity)
Oca2, Bloc1s6, Slc24a5, Tyr (MP:0006159 ocular albinism)
Sharpin, Gnptab, Hr (MP:0006162 thick eyelids)
Pdgfrb, Fzd4, Il18, Tspan12 (MP:0006185 retinal hemorrhage)
Ccr2, CCL13, Cx3cr1 (MP:0006187 retinal deposits)
Lmna, Dync2h1, Pgap1, Cpap, Ift57, Ift27 (MP:0006197 ocular hypotelorism)
Col2a1, Dst, Inhba, Dvl3, Nrtn, L1cam, Mks1 (MP:0006198 enophthalmos)
Pxdn, Ndp, Rarb, Msx2, Large1 (MP:0006200 vitreous body deposition)

Collection: MGI Mammalian Phenotype 2017
